Organism: Mus musculus
Source: Alliance of Genome Resources disease annotations
Evidence codes: TAS traceable author statement

Associated genes (1):
- Mitf (melanogenesis associated transcription factor): implicated, TAS (Mitf<Mi-H>) PMID:11929848; TAS (Mitf<Mi-wh>) PMID:18902556; TAS; 6 more

Disease: ocular albinism with sensorineural deafness
An ocular albinism that is characterized by deafness and vestibular dysfunction and has material basis in digenic inheritance of a mutation in the transcription factor gene MITF on chromosome 3p13 and in the tyrosinase TYR gene on chromosome 11q14.3 that MITF regulates.
Identifier: DOID:0090100
Synonyms: autosomal recessive Waardenburg syndrome type 2, with ocular albinism; autosomal recessive Waardenburg syndrome type II, with ocular albinism; deafness and ocular albinism; digenic Waardenburg syndrome/albinism; digenic Waardenburg syndrome/ocular albinism; digenic Waardenburg syndrome type 2A with ocular albinism
Parent terms: is a ocular albinism 1; is a autosomal dominant disease; is a digenic disease; is a sensorineural hearing loss
